# NONHSAG036605

Organism: Homo sapiens
Source: miEAA, NPInter mature

microRNAs (5):
- hsa-miR-338-3p
- hsa-miR-520f-3p
- hsa-miR-103a-2-5p
- hsa-miR-15b-5p
- hsa-miR-184
